Organism: Mus musculus
Source: miEAA, GO Annotations indirect mature

microRNAs (3):
- mmu-miR-26a-5p
- mmu-miR-340-5p
- mmu-miR-181a-5p

microRNA set: negative regulation of spontaneous neurotransmitter secretion (GO:1904049)
